Organism: Mus musculus
Source: Alliance of Genome Resources disease annotations
Evidence codes: IEA electronic annotation

Associated genes (1):
- Rxylt1 (ribitol xylosyltransferase 1): implicated via orthology, IEA based on RXYLT1 (Hsa)

Disease: congenital muscular dystrophy-dystroglycanopathy type A10
A congenital muscular dystrophy-dystroglycanopathy type A that has material basis in homozygous or compound heterozygous mutation in RXYLT1 on 12q14.2.
Identifier: DOID:0111239
Synonyms: Congenital muscular dystrophy-dystroglycanopathy with brain and eye anomalies, type A10; MDDGA10; Muscular Dystrophy-Dystroglycanopathy (congenital with brain and eye anomalies), Type A, 10
Parent terms: is a congenital muscular dystrophy-dystroglycanopathy type A
